Organism: Homo sapiens
Source: miEAA, GO Annotations indirect mature

microRNAs (39):
- hsa-miR-106b-5p
- hsa-miR-1233-5p
- hsa-miR-124-3p
- hsa-miR-1245b-3p
- hsa-miR-1260b
- hsa-miR-17-5p
- hsa-miR-192-5p
- hsa-miR-196b-5p
- hsa-miR-20a-5p
- hsa-miR-20b-5p
- hsa-miR-21-5p
- hsa-miR-215-5p
- hsa-miR-23b-3p
- hsa-miR-26b-5p
- hsa-miR-299-3p
- hsa-miR-3153
- hsa-miR-320a-3p
- hsa-miR-34a-5p
- hsa-miR-3942-3p
- hsa-miR-432-3p
- hsa-miR-4524b-3p
- hsa-miR-4648
- hsa-miR-4654
- hsa-miR-4662a-3p
- hsa-miR-4662a-5p
- hsa-miR-4668-5p
- hsa-miR-4769-5p
- hsa-miR-5100
- hsa-miR-519d-3p
- hsa-miR-532-5p
- hsa-miR-561-3p
- hsa-miR-628-5p
- hsa-miR-6733-5p
- hsa-miR-6739-5p
- hsa-miR-6778-5p
- hsa-miR-877-3p
- hsa-miR-9-5p
- hsa-miR-92a-3p
- hsa-miR-93-5p

microRNA set: isoleucine catabolic process (GO:0006550)
